microRNA set: efferent axon development in a lateral line nerve (GO:0048894)
Species: Mus musculus
Database: miEAA, GO Annotations indirect mature

microRNAs (5):
- mmu-miR-329-3p
- mmu-miR-598-3p
- mmu-miR-362-3p
- mmu-miR-743a-3p
- mmu-miR-743b-3p
